abnormal photoreceptor outer segment diameter
Mus musculus, Mouse Genome Informatics, Mammalian Phenotype annotations of single-gene genotypes

any anomaly in the width of the cross-sectional distance that extends from one lateral edge of the photoreceptor outer segment through its center and to the opposite lateral edge

Identifier: MP:0020814
Parent terms: is a abnormal photoreceptor outer segment size

Genes whose perturbation gives this phenotype (1):
- Prcd (photoreceptor disc component): Prcd<tm1Vya>/Prcd<tm1Vya> PMID:31189593
